Decreased erythrocyte nicotinamide adenine dinucleotide-cytochrome b5 reductase activity
Homo sapiens, Human Phenotype Ontology gene annotations

The activity of nicotinamide adenine dinucleotide (NADH)-cytochrome b5 reductase in erythrocytes (red blood cells) is below the lower limit of normal.

Identifier: HP:6000133
Synonyms: NADH-cytochrome b5 reductase low
Parent terms: is a Abnormal erythrocyte enzyme concentration or activity

Genes with this phenotype in their diseases (1):
- CYB5R3 (cytochrome b5 reductase 3): methemoglobinemia due to deficiency of methemoglobin reductase (OMIM:250800, 1/1)
